Organism: Rattus norvegicus
Source: Alliance of Genome Resources disease annotations
Evidence codes: IEA electronic annotation

Associated genes (2):
- Coq8a (coenzyme Q8A): implicated via orthology, IEA based on COQ8 (Sce), COQ8A (Hsa), Coq8 (Dme), Coq8a (Mmu)
- Coq8b (coenzyme Q8B): implicated via orthology, IEA based on COQ8 (Sce), Coq8 (Dme)

Disease: primary coenzyme Q10 deficiency 4
A primary coenzyme Q10 deficiency that has material basis in an autosomal recessive mutation of the ADCK3 gene on chromosome 1q42.13.
Identifier: DOID:0070241
Synonyms: autosomal recessive ataxia due to ubiquinone deficiency; autosomal recessive cerebellar ataxia type 2; autosomal recessive spinocerebellar ataxia 9; COQ10D4; COQ8A-related condition; COQ8A-RELATED DISORDERS
Parent terms: is a coenzyme Q10 deficiency disease; is a autosomal recessive cerebellar ataxia
